Schnitzler syndrome
Homo sapiens, Rat Genome Database disease ontology annotations

A hypersensitivity reaction type IV disease that is characterized by chronic urticarial rash and monoclonal IgM gammopathy, has symptom rash, intermittent fever, arthralgia, and lymphadenopathy.

Identifier: DOID:4371
Parent terms: is a hypersensitivity reaction type IV disease; is a monoclonal gammopathy of uncertain significance
Evidence codes: EXP inferred from experiment; IDA direct assay

Genes annotated directly (2):
- IL1A (interleukin 1 alpha): IDA PMID:1831824
- IL1RN (interleukin 1 receptor antagonist): EXP from CTD PMID:16096327 | susceptibility, IDA PMID:16096327
